microRNA: rno-miR-874-3p
Species: Rattus norvegicus
Database: miRDB v6.0
Method: targets predicted by MirTarget, scored from 50 to 100; a score above 80 is most likely real

Predicted targets, score 80 to 90 (16):
Ptpn12, Pgap3, Cbln3, Srpk1, Slc6a18, Slc25a38, Nr2c2, Cacnb2, Zc3h6, Fbxo33, Trps1, Kdm4a, Rgs4, Inava, Htr2c, Tef

Predicted targets, score 90 to 100 (6):
- Arid3a (AT-rich interaction domain 3A)
- Ikbke (inhibitor of nuclear factor kappa B kinase subunit epsilon)
- Prdm1 (PR/SET domain 1)
- Slc2a4 (solute carrier family 2 member 4)
- Sort1 (sortilin 1)
- Zfp112 (zinc finger protein 112)
